cataract 13 with adult i phenotype
Xenopus tropicalis, Alliance of Genome Resources disease annotations

A cataract that has material basis in homozygous or compound heterozygous mutation in the GCNT2 gene on chromosome 6p24.

Identifier: DOID:0110242
Synonyms: adult i blood group phenotype; Adult i Blood Group with Congenital Cataract; ADULT i BLOOD GROUP WITH OR WITHOUT CONGENITAL CATARACT; CTRCT13; GCNT2-RELATED CONDITION
Parent terms: is a autosomal recessive disease; is a cataract
Evidence codes: IEA electronic annotation

Associated genes (2):
- gcnt2.2 (glucosaminyl (N-acetyl) transferase 2 (I blood group), gene 2): implicated via orthology, IEA based on GCNT2 (Hsa)
- LOC100491539 (glucosaminyl (N-acetyl) transferase 2 (I blood group)): implicated via orthology, IEA based on GCNT2 (Hsa)
